Transcription factor: TSC22D1 (TSC22 domain family member 1)
Species: Homo sapiens
Database: ChEA3, Enrichr query co-occurrence library
Content: the 300 genes that most often appear with the factor in gene lists submitted for enrichment analysis

Co-occurring genes (298):
EGR1, BHLHE40, NCOA3, TXNIP, ITM2C, DUSP12, DDIT4, JUN, PRNP, FOS, CTDSP2, CDKN1A, SGK1, ZFP36L1, VIM, TUBA1A, ID2, BTG1, ACTB, RHOB, FTH1, MTCH1, KLF6, DUSP6, SLC38A1,
NFKBIA, PXDN, ATP1B1, HOOK2, DDR2, ITM2B, HSPA8, CD9, SPARC, ID3, BTG2, SOX4, NDRG1, CLU, ANXA2, ACTG1, GLUL, B2M, APP, TPM1, PKM, LDHA, IER3, PHLDA1, HSP90AA1,
THBS1, IFITM3, DPYSL2, LGALS1, JUNB, ERRFI1, UBC, SLC38A2, FN1, ID1, RGS2, HSPA5, HSPB1, CITED2, TSC22D3, MRPS12, KLF4, GSN, CNN3, GADD45A, ANXA1, ZFP36, ALDOA, LGALS3, VEGFA,
CKB, DLEC1, PLPP3, CSTB, HSP90AB1, CCND1, SDC4, CST3, SQSTM1, S100A6, GNAS, TIMP3, RTN4, ATF3, S100A10, SERPINE2, GAPDH, AHNAK, APOE, TUBB2A, YWHAZ, CCN2, DNPEP, CEBPB, TUBA1B,
MLF2, EIF4A2, LRIG1, MRPS7, HOOK1, MARCKSL1, KLF9, CTSB, EEF1A1, SOCS3, MT2A, SLC25A21, CCN1, JUND, SELENOP, MARCKS, EEF2, MYC, H1-0, GADD45B, FABP5P1, AKAP12, CD44, PNRC1, EMP1,
TCF7L2, CPE, TPT1, ANXA5, GNPDA1, ACTN1, ARRDC3, PLK2, LMNA, GATD3, DSTN, TRAF3, HSP90B1, BASP1, INSIG1, NR4A1, KLF10, BNIP3L, TIMP2, MCL1, FLNB, EPAS1, TRIB1, CAV1, LDHB,
IDH1, MAGED1, TOB1, COL4A1, GRN, EIF1, SOCS2, BCL6, MYCBP2, ALCAM, ENC1, CTNNB1, HSPD1, IRS2, NRP1, HSPH1, IGFBP5, ETS2, CFL1, HIF1A, IER2, ZFP36L2, TPI1, ARID5B, RPL3,
SDCBP, PABPC1, XBP1P1, FSTL1, MGLL, AURKB, LGALS3BP, MAP1B, PTP4A3, CD81, NFIB, TGM2, ENO1, CFH, CLIC4, HERPUD1, GJA1, SMIM29, TSPAN13, APLP2, PGK1, TAGLN2, STMN1, F2R, PXMP2,
LAPTM4A, PDLIM1, PLPPR3, DYNLL1, DDOST, SERPINB8, MAP1LC3B, ABCA1, IGFBP3, PIK3R1, CEBPD, TINAGL1, GABARAPL1, DDX5, IRF1, HMGCS1, MSMO1, SERPINH1, TIMP1, GDF15, SLC2A1, CSRP1, RND3, IGFBP4, YWHAH,
RPLP0, TSPO, POLR1G, CD63, CADM1, CCND2, LITAF, PDCD4, ABLIM1, NPM1, DNAJA1, FASN, TUBA4A, CTSD, MYH9, RPS29, PDPK1, PBX1, ITGA6, ATP1A1, CALM1, CXXC1, PRSS23, PCDHB16, PRKAR1A,
CD74, ATP5F1A, CA2, SLC2A3, SLC3A2, H2AZ1, IFITM2, H1-2, PRKCSH, VCL, KRT18, S100A4, PFN1, PPP1R15A, RPS24, PTMA, JAG1, TNS3, ARF4, TGFBI, ACTA2, HNRNPA2B1, IVNS1ABP, FSCN1, NPC2,
DUSP5, PSMA7, NFIL3, ATF4, PMEPA1, JUP, EPRS1, KLF2, CNTN1, PRDX1, CIRBP, PSAT1, TMSB10, EFNB2, MORF4L2, MYADM, MXI1, SPRY2, PTPRF, YWHAQ, COL1A1, LY6E, IGFBP7
